Organism: Homo sapiens
Source: Enrichr library GeDiPNet 2023
Set type: genes associated with a disease
Resource: http://gedipnet.bicnirrh.res.in/

Genes (60):
AFG3L2 ALPL AP2S1 BAZ1B BRAF BTNL2 CALCA CALCR CASR CCND1 CDC73 CDKN1A CDKN1B CDKN1C CDKN2B CDKN2C CLIP2 COL10A1 CYP24A1 CYP27B1 DLST ELN FH GCM2 GDNF
GNA11 GTF2I GTF2IRD1 HLA-DRB1 IL6 KIF1B KL LIMK1 MAX MDH2 MEN1 NOTCH3 PDGFRB PIK3C2A PTH PTH1R PTHLH RET RFC2 SDHA SDHAF2 SDHB SDHC SDHD SLC12A1
SLC25A11 SLC34A1 TBL2 TMEM127 TNF TNFRSF11B TNFSF11 TRIO TUBB6 VHL

Set: Hypercalcemia
